GO term: intrinsic apoptotic signaling pathway in response to DNA damage
Species: Danio rerio
Database: Gene Ontology annotations
Description: The series of molecular signals in which an intracellular signal is conveyed to trigger the apoptotic death of a cell. The pathway is induced by the detection of DNA damage, and ends when the execution phase of apoptosis is triggered.
Identifier: GO:0008630
Parent terms: is a DNA damage response; is a intrinsic apoptotic signaling pathway
Child terms with annotated genes: intrinsic apoptotic signaling pathway in response to DNA damage by p53 class mediator (5)
Aspect: biological process
Evidence codes: IBA biological aspect of ancestor; IEA electronic annotation; IGI genetic interaction

Genes annotated directly (6):
- atm (ATM serine/threonine kinase): acts upstream of or within, IGI with ZFIN:ZDB-GENO-050428-1, ZFIN:ZDB-MRPHLNO-050628-2, ZFIN:ZDB-MRPHLNO-080804-1 PMID:18510930 | involved in, IBA
- atr (ATR checkpoint kinase): acts upstream of or within, IGI with ZFIN:ZDB-GENO-050428-1, ZFIN:ZDB-MRPHLNO-080801-5, ZFIN:ZDB-MRPHLNO-080804-1 PMID:18510930
- chek1 (checkpoint kinase 1): acts upstream of or within, IGI with ZFIN:ZDB-GENO-050428-1, ZFIN:ZDB-MRPHLNO-080804-1 PMID:18510930; IGI with ZFIN:ZDB-GENO-050428-4, ZFIN:ZDB-MRPHLNO-080804-1 PMID:18510930
- hic1 (HIC ZBTB transcriptional repressor 1): involved in, IEA
- toporsa (topoisomerase I binding, arginine/serine-rich a): involved in, IEA
- toporsb (topoisomerase I binding, arginine/serine-rich b): involved in, IEA

Genes annotated directly: involved in, IBA (5):
bcl2b, bcl2l16, casp9, prkdc, uacaa

Further genes annotated to more specific terms (5):
bag6l, phlda3, tmem109, tp53, xrcc5
